microRNA set: beta-endorphin receptor activity (GO:0004979)
Species: Homo sapiens
Database: miEAA, GO Annotations indirect mature

microRNAs (21):
- hsa-miR-103a-3p
- hsa-miR-107
- hsa-miR-134-5p
- hsa-miR-16-5p
- hsa-miR-202-5p
- hsa-miR-3124-3p
- hsa-miR-337-3p
- hsa-miR-3685
- hsa-miR-384
- hsa-miR-3927-5p
- hsa-miR-4652-3p
- hsa-miR-4743-3p
- hsa-miR-4768-5p
- hsa-miR-564
- hsa-miR-627-3p
- hsa-miR-6809-3p
- hsa-miR-6817-3p
- hsa-miR-6833-3p
- hsa-miR-6845-3p
- hsa-miR-6873-3p
- hsa-miR-7110-3p
